Organism: Mus musculus
Source: miEAA, GO Annotations indirect mature

microRNAs (38):
mmu-let-7b-5p mmu-miR-1195 mmu-miR-124-3p mmu-miR-136-5p mmu-miR-149-5p mmu-miR-15a-5p mmu-miR-17-5p mmu-miR-190a-5p mmu-miR-19b-3p mmu-miR-200a-3p mmu-miR-2136 mmu-miR-223-3p mmu-miR-24-3p mmu-miR-26a-5p mmu-miR-297a-5p mmu-miR-301b-3p mmu-miR-3082-5p mmu-miR-3089-5p mmu-miR-30e-5p mmu-miR-324-3p mmu-miR-340-5p mmu-miR-342-3p mmu-miR-34b-5p mmu-miR-362-5p mmu-miR-377-3p
mmu-miR-425-5p mmu-miR-466d-5p mmu-miR-466i-5p mmu-miR-466k mmu-miR-466l-5p mmu-miR-466q mmu-miR-540-5p mmu-miR-541-5p mmu-miR-665-3p mmu-miR-758-3p mmu-miR-7b-5p mmu-miR-804 mmu-miR-9-5p

microRNA set: postsynapse organization (GO:0099173)
